# exosomal secretion (GO:1990182)

Organism: Homo sapiens
Source: miEAA, GO Annotations indirect mature

microRNAs (45):
hsa-miR-16-5p, hsa-miR-153-5p, hsa-miR-129-5p, hsa-miR-1304-3p, hsa-miR-6890-5p, hsa-miR-2276-3p, hsa-miR-3170, hsa-miR-26b-5p, hsa-miR-1281, hsa-miR-4279, hsa-miR-6890-3p, hsa-miR-31-5p, hsa-miR-192-5p, hsa-miR-6855-5p, hsa-miR-8055, hsa-miR-411-5p, hsa-miR-92a-3p, hsa-miR-193b-5p, hsa-miR-582-5p, hsa-miR-186-5p, hsa-miR-6832-5p, hsa-miR-10b-5p, hsa-miR-5007-5p, hsa-miR-6864-3p, hsa-miR-1915-3p,
hsa-miR-3672, hsa-miR-320a-3p, hsa-miR-4284, hsa-miR-4726-3p, hsa-miR-6764-5p, hsa-miR-4797-5p, hsa-miR-582-3p, hsa-miR-6780a-3p, hsa-miR-215-5p, hsa-miR-134-5p, hsa-miR-122-3p, hsa-miR-4485-5p, hsa-miR-24-3p, hsa-miR-1307-3p, hsa-miR-6840-3p, hsa-miR-124-3p, hsa-miR-6741-3p, hsa-miR-6778-3p, hsa-miR-4638-5p, hsa-miR-4524a-3p
